Organism: Mus musculus
Source: Mouse Genome Informatics, Mammalian Phenotype annotations of single-gene genotypes

Genes whose perturbation gives this phenotype (1):
- Gli3 (GLI-Kruppel family member GLI3): Gli3<Xt>/Gli3<Xt> PMID:6049666

Phenotype: Harderian gland hyperplasia
increase in the number of normal cells in normal arrangement in the Harderian gland, typically resulting in increased size
Identifier: MP:0013443
Synonyms: hyperplastic Harderian gland
Parent terms: is a enlarged Harderian gland
